# Bamforth-Lazarus syndrome

Organism: Caenorhabditis elegans
Source: Alliance of Genome Resources disease annotations
Evidence codes: IEA electronic annotation

A hypothyroidism that is characterized by thyroid dysgenesis, cleft palate, spiky hair and bifid epiglottis, has material basis in homozygous mutation in the FKHL15 gene on chromosome 9q22.

Associated genes (1):
- fkh-6 (Forkhead transcription factor fkh-6): implicated via orthology, IEA based on FOXE1 (Hsa), Foxe1 (Mmu)

Identifier: DOID:0050655
Synonyms: athyroidal hypothyroidism with spiky hair and cleft palate; Bamforth syndrome; BAMLAZ; Hypothyroidism cleft palate; hypothyroidism, thyroidal or athyroidal, with spiky hair and cleft palate; thyroidal hypothyroidism with spiky hair and cleft palate
Parent terms: is a hypothyroidism; is a hair disease; is a cleft palate; is a Multiple Abnormalities
